Organism: Homo sapiens
Source: Harmonizome dataset DisGeNET Gene-Disease Associations
Set type: disease
Association: gene-disease associations curated from genetic association studies
Measurement: genetic association by data aggregation from genome-wide association and other genetic association studies

Genes (28):
CAPN3, COL12A1, COL6A1, COL6A2, COL6A3, CRPPA, DOK7, DYSF, FKRP, FKTN, FUS, GFPT1, MGME1, MYOT, PEX6, POMT1, POMT2, RYR1, SGCB, SGCD, SLC52A2, SMN1, STIM1, SYNE1, SYNE2,
TFG, TMEM43, TNNT1

Gene list: Proximal Amyotrophy
Amyotrophy (muscular atrophy) affecting the proximal musculature. (Human Phenotype Ontology, HP_0007126)
Link: https://www.disgenet.org/browser/0/1/0/C1850794
